Organism: Homo sapiens
Source: miEAA, GO Annotations indirect mature

microRNAs (14):
hsa-miR-101-3p hsa-miR-125a-5p hsa-miR-125b-5p hsa-miR-135a-5p hsa-miR-16-5p hsa-miR-195-5p hsa-miR-204-5p hsa-miR-216a-5p hsa-miR-335-5p hsa-miR-375-3p hsa-miR-548as-3p hsa-miR-568 hsa-miR-5692a hsa-miR-8485

microRNA set: interleukin-35-mediated signaling pathway (GO:0070757)
